Organism: Drosophila melanogaster
Source: Alliance of Genome Resources disease annotations
Evidence codes: IEA electronic annotation

Associated genes (1):
- Nfs1 (Nfs1 cysteine desulfurase): implicated via orthology, IEA based on NFS1 (Hsa)

Disease: combined oxidative phosphorylation deficiency 52
A combined oxidative phosphorylation deficiency characterized by infantile onset, lactic acidemia, hypotonia, respiratory chain complex II and III deficiency, and multisystem organ failure that has material basis in homozygous mutation in the NFS1 gene on chromosome 20q11.
Identifier: DOID:0070425
Synonyms: COXPD52; NFS1-RELATED CONDITION
Parent terms: is a autosomal recessive disease; is a combined oxidative phosphorylation deficiency
